PD241698
Homo sapiens, Probes & Drugs

Targets (6):
- HIF1A (hypoxia inducible factor 1 subunit alpha): biochemical pActivity 5.3
- KDM4E (lysine demethylase 4E): biochemical pActivity 4.5
- LMNA (lamin A/C): biochemical pActivity 4.75
- MAPT (microtubule associated protein tau): biochemical pActivity 4.8
- RAD52 (RAD52 DNA repair protein): biochemical pActivity 5.39
- STAT3 (signal transducer and activator of transcription 3): cellular pActivity 4.68
